MYH2 (Homo sapiens): relations recorded in MSigDB transcription factor motif sets

MYH2 has its expression controlled by ALX1; ATP12A; CEBPG; FOXD1; FOXN1; FOXO4; HOXA4; LEF1; MECOM; MEF2A; NF1; PAX3; POU1F1; POU3F2; RFX1; SOX9; TRAF4; VSX1.